# positive regulation of glial cell apoptotic process (GO:0034352)

Organism: Mus musculus
Source: miEAA, GO Annotations indirect mature

microRNAs (4):
mmu-miR-143-3p, mmu-miR-1955-3p, mmu-miR-203-3p, mmu-miR-3572-3p
